TIVOZANIB
Homo sapiens, DGIdb

Targets (6):
- BRAF (B-Raf proto-oncogene, serine/threonine kinase): JAX-CKB
- FLT1 (fms related receptor tyrosine kinase 1): inhibitor; CancerCommons, ChEMBL, ClearityFoundationClinicalTrial, GuideToPharmacology, MyCancerGenome, TALC, TTD, TdgClinicalTrial
- FLT4 (fms related receptor tyrosine kinase 4): inhibitor; ChEMBL, ClearityFoundationClinicalTrial, GuideToPharmacology, MyCancerGenome, TALC, TTD, TdgClinicalTrial
- KDR (kinase insert domain receptor): inhibitor; ChEMBL, ClearityFoundationClinicalTrial, GuideToPharmacology, MyCancerGenome, TALC, TTD, TdgClinicalTrial
- NRAS (NRAS proto-oncogene, GTPase): JAX-CKB
- YES1 (YES proto-oncogene 1, Src family tyrosine kinase): DTC
